Organism: Schizosaccharomyces pombe
Source: PomBase single-locus phenotype annotations

Genes whose perturbation gives this phenotype (6):
- cdc73 (Cdc73 family RNA polymerase II accessory factor): cdc73delta (deletion, reporter gene assay) PMID:25972440
- epe1 (Jmjc domain-containing protein Epe1): epe1delta (deletion, reporter gene assay) PMID:25972440
- leo1 (RNA polymerase II-associated Paf1 complex protein Leo1): leo1delta (deletion, reporter gene assay) PMID:25972440; leo1delta (deletion, reporter gene assay) PMID:29214404
- rpt4 (proteasome regulatory subunit Rpt4): rpt4-1 (amino_acid_mutation, Not assayed or wild type, reporter gene assay) PMID:29214404
- swi6 (heterochromatin (HP1) family chromodomain protein Swi6): swi6delta (deletion, Chromatin immunoprecipitation experiment) PMID:26438724
- tpr1 (RNA polymerase II-associated Paf1 complex subunit Tpr1): tpr1delta (deletion, reporter gene assay) PMID:25972440

Phenotype: heterochromatin assembly beyond boundary element IRC1L
A cellular process phenotype observed in the vegetative growth phase of the life cycle in which heterochromatin is assembled over a larger region near the centromere than normal, such that it extends beyond the IRC1L boundary element.
Identifier: FYPO:0005286
Synonyms: heterochromatin assembly beyond boundary element IRC1L during vegetative growth; heterochromatin formation beyond boundary element IRC1L
Parent terms: is a increased spatial extent of centromeric heterochromatin assembly
